# PC(14:0/20:5(5Z,8Z,11Z,14Z,17Z))

Organism: Homo sapiens
Source: Harmonizome dataset HMDB Metabolites of Enzymes
Set type: metabolite
Association: protein-metabolite associations by manual literature curation
Measurement: association by literature curation

Genes (77):
- ABCB4 (ATP binding cassette subfamily B member 4)
- APOA5 (apolipoprotein A5)
- ARFGAP1 (ARF GTPase activating protein 1)
- ATP10A (ATPase phospholipid transporting 10A (putative))
- ATP10B (ATPase phospholipid transporting 10B (putative))
- ATP10D (ATPase phospholipid transporting 10D (putative))
- ATP11A (ATPase phospholipid transporting 11A)
- ATP11B (ATPase phospholipid transporting 11B (putative))
- ATP11C (ATPase phospholipid transporting 11C (ATP11C blood group))
- ATP8A1 (ATPase phospholipid transporting 8A1)
- ATP8A2 (ATPase phospholipid transporting 8A2)
- ATP8B1 (ATPase phospholipid transporting 8B1)
- ATP8B2 (ATPase phospholipid transporting 8B2)
- ATP8B3 (ATPase phospholipid transporting 8B3)
- ATP8B4 (ATPase phospholipid transporting 8B4 (putative))
- ATP9A (ATPase phospholipid transporting 9A)
- BDH1 (3-hydroxybutyrate dehydrogenase 1)
- CEPT1 (choline/ethanolamine phosphotransferase 1)
- CHKA (choline kinase alpha)
- CHPT1 (choline phosphotransferase 1)
- CLC (Charcot-Leyden crystal galectin)
- LCAT (lecithin-cholesterol acyltransferase)
- LPCAT1 (lysophosphatidylcholine acyltransferase 1)
- LPCAT2 (lysophosphatidylcholine acyltransferase 2)
- LPCAT3 (lysophosphatidylcholine acyltransferase 3)
- LRAT (lecithin retinol acyltransferase)
- LYPLA1 (lysophospholipase 1)
- LYPLA2 (lysophospholipase 2)
- MOGAT2 (monoacylglycerol O-acyltransferase 2)
- PCTP (phosphatidylcholine transfer protein)
- PCYT1A (phosphate cytidylyltransferase 1A, choline)
- PCYT1B (phosphate cytidylyltransferase 1B, choline)
- PEBP1 (phosphatidylethanolamine binding protein 1)
- PEBP4 (phosphatidylethanolamine binding protein 4)
- PEMT (phosphatidylethanolamine N-methyltransferase)
- PITPNA (phosphatidylinositol transfer protein alpha)
- PITPNB (phosphatidylinositol transfer protein beta)
- PITPNM1 (phosphatidylinositol transfer protein membrane associated 1)
- PITPNM2 (phosphatidylinositol transfer protein membrane associated 2)
- PITPNM3 (PITPNM family member 3)
- PLA2G10 (phospholipase A2 group X)
- PLA2G12A (phospholipase A2 group XIIA)
- PLA2G12B (phospholipase A2 group XIIB)
- PLA2G15 (phospholipase A2 group XV)
- PLA2G1B (phospholipase A2 group IB)
- PLA2G2A (phospholipase A2 group IIA)
- PLA2G2C (phospholipase A2 group IIC)
- PLA2G2D (phospholipase A2 group IID)
- PLA2G2E (phospholipase A2 group IIE)
- PLA2G2F (phospholipase A2 group IIF)
- PLA2G3 (phospholipase A2 group III)
- PLA2G4A (phospholipase A2 group IVA)
- PLA2G4B (phospholipase A2 group IVB)
- PLA2G4C (phospholipase A2 group IVC)
- PLA2G4D (phospholipase A2 group IVD)
- PLA2G4E (phospholipase A2 group IVE)
- PLA2G4F (phospholipase A2 group IVF)
- PLA2G5 (phospholipase A2 group V)
- PLA2G6 (phospholipase A2 group VI)
- PLB1 (phospholipase B1)
- PLCD3 (phospholipase C delta 3)
- PLD1 (phospholipase D1)
- PLD2 (phospholipase D2)
- PLD3 (phospholipase D family member 3)
- PLD4 (phospholipase D family member 4)
- PLD6 (phospholipase D family member 6)
- PLSCR1 (phospholipid scramblase 1)
- PLSCR2 (phospholipid scramblase 2)
- PLSCR3 (phospholipid scramblase 3)
- PLSCR4 (phospholipid scramblase 4)
- PLSCR5 (phospholipid scramblase family member 5)
- PLTP (phospholipid transfer protein)
- PNPLA6 (patatin like domain 6, lysophospholipase)
- PTDSS1 (phosphatidylserine synthase 1)
- SCGB1A1 (secretoglobin family 1A member 1)
- SGMS1 (sphingomyelin synthase 1)
- SGMS2 (sphingomyelin synthase 2)

Link: http://www.hmdb.ca/metabolites/HMDB07885
